Gene set: Spontaneous coronary artery dissection
Species: Homo sapiens
Database: Enrichr library Rare Diseases AutoRIF Gene Lists
Set type: genes associated with a disease
Resource: https://amp.pharm.mssm.edu/geneshot/

Genes (42):
ACE, AGA, ALB, ASL, BAD, BCR, BSN, CAD, CAST, CBS, CFP, COIL, COL3A1, DSE, EDN1, FAU, FRY, FURIN, GHDC, HP, INHA, KY, LMX1B, LOX, MAL,
MARCO, MSN, MTHFR, PAEP, PAH, PHACTR1, PKD1, PKD2, POLE, RIOX2, SARAF, SCD, SMAD3, SRI, TGFBRAP1, TTPA, UBC
